negative regulation of T cell proliferation
Rattus norvegicus, Gene Ontology annotations

Any process that stops, prevents or reduces the rate or extent of T cell proliferation.

Identifier: GO:0042130
Synonyms: down regulation of T cell proliferation; down-regulation of T cell proliferation; downregulation of T cell proliferation; negative regulation of T lymphocyte proliferation; negative regulation of T-cell proliferation; negative regulation of T-lymphocyte proliferation
Parent terms: is a regulation of T cell proliferation; is a negative regulation of lymphocyte proliferation; is a negative regulation of T cell activation
Regulates: negatively regulates T cell proliferation
Child terms with annotated genes: negative regulation of immature T cell proliferation (6); negative regulation of activated T cell proliferation (16); negative regulation of T cell homeostatic proliferation (1); negative regulation of alpha-beta T cell proliferation (15)
Aspect: biological process
Evidence codes: IBA biological aspect of ancestor; IDA direct assay; IEA electronic annotation; IMP mutant phenotype; ISO sequence orthology; ISS sequence or structural similarity

Genes annotated directly (19):
- Foxp3 (forkhead box P3): acts upstream of or within, ISO | involved in, ISO
- Arg1 (arginase 1): involved in, IBA; ISO
- Btla (B and T lymphocyte associated): acts upstream of or within, ISO | involved in, ISO
- RT1-Bb (RT1 class II, locus Bb): involved in, IDA PMID:9834080
- RT1-Ba (RT1 class II, locus Ba): involved in, IDA PMID:9834080
- Pla2g2a (phospholipase A2 group IIA): involved in, IBA
- Pdcd1lg2 (programmed cell death 1 ligand 2): acts upstream of or within, ISO | involved in, IEA
- Sftpd (surfactant protein D): involved in, IDA PMID:9794387
- Pla2g5 (phospholipase A2, group V): involved in, IBA
- Cebpb (CCAAT/enhancer binding protein beta): involved in, ISS; IEA; ISO
- Ctla4 (cytotoxic T-lymphocyte-associated protein 4): involved in, IMP PMID:15849541
- Pla2g2f (phospholipase A2, group IIF): acts upstream of or within, ISO | involved in, IBA
- Spn (sialophorin): acts upstream of or within, ISO | involved in, ISS; ISO
- Tnfrsf21 (TNF receptor superfamily member 21): involved in, ISS; IBA; IEA; ISO
- Glmn (glomulin, FKBP associated protein): involved in, IEA; ISO
- Vsig4 (V-set and immunoglobulin domain containing 4): acts upstream of or within, ISO | involved in, IEA; IBA
- Cd274 (CD274 molecule): acts upstream of or within, ISO | involved in, IEA
- Kng2 (kininogen 2): involved in, IDA PMID:16140359
- Sdc4 (syndecan 4): involved in, IEA; ISO

Genes annotated directly: involved in, ISO (13):
- Ripor2 (RHO family interacting cell polarization regulator 2)
- Il4i1 (interleukin 4 induced 1)
- Ptpn11 (protein tyrosine phosphatase, non-receptor type 11)
- Tnfrsf14 (TNF receptor superfamily member 14)
- Lilrb4 (leukocyte immunoglobulin like receptor B4)
- Havcr2 (hepatitis A virus cellular receptor 2)
- Dlg5 (discs large MAGUK scaffold protein 5)
- RT1-M3-1 (RT1 class Ib, locus M3, gene 1)
- Foxj1 (forkhead box J1)
- Vtcn1 (V-set domain containing T cell activation inhibitor 1)
- RT1-A2 (RT1 class Ia, locus A2)
- RT1-Db1 (RT1 class II, locus Db1)
- Gpnmb (glycoprotein nmb)

Genes annotated directly: acts upstream of or within, ISO (19):
Cd276 Ceacam1 Clec4g Dlg1 Ido1 Il20rb Il2ra Mad1l1 Marchf7 Ndfip1 Pawr Pde5a Peli1 Pla2g2d Ptpn6 Scgb1a1 Shh Tgfb1 Zc3h12d

Further genes annotated to more specific terms (29):
Mir181c, Lgals9, Twsg1, Cd24, Prnp, Lgals5, Cblb, Bmp4, Prkar1a, Rc3h1, Cdkn2a, Slc4a2, Btn2a2, Zbtb7b, Lrrc32, Itch, Crtam, Xcl1, Gnrh1, Casp3, Erbb2, Vsir, Tmem131l, Cd44, Scrib,
Arg2, Tarm1, Ihh, Laptm5
